# compound eye pigmentation

Organism: Drosophila melanogaster
Source: Gene Ontology annotations
Aspect: biological process
Evidence codes: IGI genetic interaction; IMP mutant phenotype; NAS non-traceable author statement; TAS traceable author statement

Establishment of a pattern of pigment in the compound eye.

Genes annotated directly (14):
- p (pink): involved in, IGI with car, g, Rab32, or PMID:17156100; NAS PMID:17156100; IMP PMID:17632576
- Socs36E (Suppressor of cytokine signaling at 36E): involved in, IMP PMID:12101419
- car (carnation): involved in, TAS PMID:12667755; IGI with p PMID:17156100; IMP PMID:20418542
- ry (rosy): involved in, TAS PMID:1783294
- g (garnet): involved in, IGI with p PMID:17156100
- Pu (Punch): involved in, IMP PMID:3136053
- dor (deep orange): involved in, IMP PMID:20418542
- Rab32 (Rab32): involved in, IGI with p PMID:17156100
- v (vermilion): involved in, TAS PMID:12815723
- pn (prune): involved in, IMP PMID:1783294
- or (orange): involved in, IGI with p PMID:17156100
- CG14562 (uncharacterized protein): involved in, NAS PMID:17156100
- w (white): involved in, IMP PMID:18310115
- cn (cinnabar): involved in, TAS PMID:12815723

Complexes and other annotated entities (1):
- BLOC-2 complex: involved in, NAS PMID:17156100

Identifier: GO:0048072
Parent terms: is a eye pigmentation
